nicotinamide nucleotide metabolic process
Sus scrofa, Gene Ontology annotations

The chemical reactions and pathways involving nicotinamide nucleotides, any nucleotide that contains combined nicotinamide.

Identifier: GO:0046496
Synonyms: nicotinamide nucleotide metabolism
Parent terms: is a nucleotide metabolic process; is a pyridine-containing compound metabolic process
Child terms with annotated genes: glycolytic process (28); NADP+ metabolic process (27); nicotinamide nucleotide biosynthetic process (19); NAD+ metabolic process (36)
Aspect: biological process
Evidence codes: IEA electronic annotation; ISS sequence or structural similarity

Genes annotated directly (2):
- NAXD (NAD(P)HX dehydratase): involved in, IEA
- NAXE (NAD(P)HX epimerase): involved in, IEA; ISS

Further genes annotated to more specific terms (84):
- A0A287B063
- ACO1 (aconitase 1)
- ADPGK (ADP dependent glucokinase)
- AFMID (arylformamidase)
- ALDH1L1 (aldehyde dehydrogenase 1 family member L1)
- ALDH1L2 (aldehyde dehydrogenase 1 family member L2)
- ALDOA (aldolase, fructose-bisphosphate A)
- ALDOB (aldolase, fructose-bisphosphate B)
- ALDOC (aldolase, fructose-bisphosphate C)
- ASPDH (aspartate dehydrogenase domain containing)
- BPGM (bisphosphoglycerate mutase)
- EEF1D (eukaryotic translation elongation factor 1 delta)
- ENO1 (enolase 1)
- ENO2 (enolase 2)
- ENO3 (enolase 3)
- ENO4 (enolase 4)
- FMO2 (flavin containing dimethylaniline monoxygenase 2)
- G6PD (glucose-6-phosphate dehydrogenase)
- GAPDH (glyceraldehyde-3-phosphate dehydrogenase)
- GAPDHS (glyceraldehyde-3-phosphate dehydrogenase, spermatogenic)
- GOT1 (glutamic-oxaloacetic transaminase 1)
- GOT2 (glutamic-oxaloacetic transaminase 2)
- GPD2 (glycerol-3-phosphate dehydrogenase 2)
- GPI (glucose-6-phosphate isomerase)
- H6PD (hexose-6-phosphate dehydrogenase/glucose 1-dehydrogenase)
- HAAO (3-hydroxyanthranilate 3,4-dioxygenase)
- HK1 (hexokinase 1)
- HK2 (hexokinase 2)
- HK3 (hexokinase 3)
- HKDC1 (hexokinase domain containing 1)
- IDH1 (isocitrate dehydrogenase (NADP(+)) 1)
- IDH2 (isocitrate dehydrogenase (NADP(+)) 2)
- IDO1 (indoleamine 2,3-dioxygenase 1)
- IDO2 (indoleamine 2,3-dioxygenase 2)
- KMO (kynurenine 3-monooxygenase)
- KYNU (kynureninase)
- MDH1 (malate dehydrogenase 1)
- MDH1B (malate dehydrogenase 1B)
- MDH2 (malate dehydrogenase 2)
- ME1 (malic enzyme 1)
- NADK (NAD kinase)
- NADK2 (NAD kinase 2, mitochondrial)
- NADSYN1 (NAD synthetase 1)
- NAMPT (nicotinamide phosphoribosyltransferase)
- NAPRT (nicotinate phosphoribosyltransferase)
- NMNAT1 (nicotinamide nucleotide adenylyltransferase 1)
- NMNAT2 (nicotinamide nucleotide adenylyltransferase 2)
- NMNAT3 (nicotinamide nucleotide adenylyltransferase 3)
- NMRK2 (nicotinamide riboside kinase 2)
- NNMT (nicotinamide N-methyltransferase)
- NNT (nicotinamide nucleotide transhydrogenase)
- NOCT (nocturnin)
- NUDT12 (nudix hydrolase 12)
- NUDT17 (nudix hydrolase 17)
- PARP14 (poly(ADP-ribose) polymerase family member 14)
- PC (pyruvate carboxylase)
- PFKFB2 (6-phosphofructo-2-kinase/fructose-2,6-biphosphatase 2)
- PFKL (phosphofructokinase, liver type)
- PFKM (phosphofructokinase, muscle)
- PFKP (phosphofructokinase, platelet)
- PGAM1 (phosphoglycerate mutase 1)
- PGAM2 (phosphoglycerate mutase 2)
- PGD (phosphogluconate dehydrogenase)
- PGK1 (phosphoglycerate kinase 1)
- PGK2 (phosphoglycerate kinase 2)
- PGLS (6-phosphogluconolactonase)
- PKLR (pyruvate kinase L/R)
- PKM (pyruvate kinase M1/2)
- PRPS1 (phosphoribosyl pyrophosphate synthetase 1)
- PRPS2 (phosphoribosyl pyrophosphate synthetase 2)
- QPRT (quinolinate phosphoribosyltransferase)
- RBKS (ribokinase)
- RPE (ribulose-5-phosphate-3-epimerase)
- RPIA (ribose 5-phosphate isomerase A)
- SARM1 (sterile alpha and TIR motif containing 1)
- SHPK (sedoheptulokinase)
- SLC25A12 (solute carrier family 25 member 12)
- SLC25A13 (solute carrier family 25 member 13)
- SLC25A22 (solute carrier family 25 member 22)
- SLC25A51 (solute carrier family 25 member 51)
- TALDO1 (transaldolase 1)
- TPI1 (triosephosphate isomerase 1)
- UCP2 (uncoupling protein 2)
- VCP (valosin containing protein)
